Organism: Homo sapiens
Source: miEAA, miRPathDB GO Biological process mature

microRNAs (1):
- hsa-miR-223-3p

microRNA set: regulation of type 2 immune response
